Organism: Gallus gallus
Source: miEAA, miRBase Seed family mature

microRNAs (2):
- gga-miR-6615-3p
- gga-miR-7464-3p

microRNA set: GGCACUG
